# absent oviduct epithelium motile cilium

Organism: Mus musculus
Source: Mouse Genome Informatics, Mammalian Phenotype annotations of single-gene genotypes

absence of the multiple epithelial tiny, motile hair-like projections, which have a variable arrangement of axonemal microtubules, contains molecular motors, and beat with a characteristic whip-like pattern that promote transport of fluids and other cells across the epithelium of the oviduct

Genes whose perturbation gives this phenotype (2):
- Gmnc (geminin coiled-coil domain containing): Gmnc<tm1.1Strc>/Gmnc<tm1.1Strc> PMID:26933123
- Foxj1 (forkhead box J1): Foxj1<tm1Bph>/Foxj1<tm1Bph> PMID:9739041; Foxj1<tm1Slb>/Foxj1<tm1Slb> PMID:10873152

Identifier: MP:0011645
Synonyms: absent oviduct epithelial motile cilium; absent oviduct epithelium motile cilia
Parent terms: is a abnormal oviduct epithelium motile cilium morphology
